Organism: Homo sapiens
Source: Human Protein Atlas (part 1 of 2)

Genes (925):
- DOCK8: (tissue enhanced, 35.7 nTPM)
- RUNX1: (tissue enhanced, 42.9 nTPM)
- VCPIP1: (tissue enhanced, 19.1 nTPM)
- NINJ1: (tissue enhanced, 270.8 nTPM)
- CXCR3: (tissue enhanced, 6.8 nTPM)
- ZBTB24: (tissue enhanced, 16.5 nTPM)
- MAD2L1: (tissue enhanced, 5.5 nTPM)
- GPR141 (G protein-coupled receptor 141): (tissue enriched, 24.5 nTPM)
- CXCR4: (tissue enhanced, 1175.0 nTPM)
- NTNG2: (tissue enhanced, 23.6 nTPM)
- UNC13D: (tissue enhanced, 66.9 nTPM)
- AHSP: (tissue enriched, 1571.3 nTPM)
- E2F1 (E2F transcription factor 1): (tissue enhanced, 32.4 nTPM)
- ZAP70: (tissue enhanced, 22.6 nTPM)
- EZH2: (tissue enhanced, 23.9 nTPM)
- KIF18B: (tissue enhanced, 11.9 nTPM)
- PDE4D: (tissue enhanced, 70.7 nTPM)
- ZCCHC8: (tissue enhanced, 41.2 nTPM)
- TET3: (tissue enhanced, 18.6 nTPM)
- ACSL6: (tissue enhanced, 21.4 nTPM)
- IRAG2: (group enriched, 48.7 nTPM)
- SNX20: (tissue enhanced, 14.7 nTPM)
- DNAJC9: (tissue enhanced, 86.6 nTPM)
- EPB42: (tissue enriched, 93.3 nTPM)
- TMEM131L: (tissue enhanced, 46.7 nTPM)
- CLEC12A: (tissue enhanced, 75.3 nTPM)
- IFNG: (group enriched, 10.9 nTPM)
- CD177: (tissue enhanced, 270.4 nTPM)
- LRRC25: (group enriched, 31.0 nTPM)
- IL18RAP: (tissue enriched, 101.8 nTPM)
- SPAG5 (sperm associated antigen 5): (tissue enhanced, 35.7 nTPM)
- CCNDBP1: (tissue enhanced, 18.9 nTPM)
- BPGM: (tissue enhanced, 82.2 nTPM)
- RFESD: (tissue enhanced, 16.8 nTPM)
- TRAJ54: (tissue enhanced, 2.8 nTPM)
- CCL4: (tissue enhanced, 181.9 nTPM)
- H3C3: (tissue enhanced, 4.0 nTPM)
- TSSK3: (group enriched, 12.0 nTPM)
- ANXA2R: (tissue enhanced, 18.7 nTPM)
- UGT3A2: (tissue enhanced, 6.1 nTPM)
- TACC3: (tissue enhanced, 53.1 nTPM)
- REM2: (tissue enhanced, 9.3 nTPM)
- HBA1: (tissue enriched, 22913.0 nTPM)
- OR2W3: (tissue enhanced, 12.2 nTPM)
- DOCK2: (group enriched, 50.1 nTPM)
- ESPL1: (tissue enhanced, 8.0 nTPM)
- TREML1: (group enriched, 7.7 nTPM)
- TFEC: (tissue enhanced, 16.2 nTPM)
- CEACAM21: (tissue enhanced, 16.5 nTPM)
- IL21R: (group enriched, 7.1 nTPM)
- RP2: (tissue enhanced, 46.7 nTPM)
- PNP: (tissue enhanced, 299.3 nTPM)
- GCA (grancalcin): (tissue enriched, 307.8 nTPM)
- TRBJ2-5: (group enriched, 2.7 nTPM)
- H2AC19: (tissue enhanced, 113.5 nTPM)
- MCM5: (tissue enhanced, 130.7 nTPM)
- ZNF850: (tissue enhanced, 5.1 nTPM)
- ANKRD36C: (tissue enhanced, 13.9 nTPM)
- PLK4: (group enriched, 21.3 nTPM)
- CYLD: (tissue enhanced, 89.0 nTPM)
- KLHL15: (tissue enhanced, 53.6 nTPM)
- FYB1: (group enriched, 50.1 nTPM)
- CDC20: (tissue enhanced, 50.8 nTPM)
- TRBJ2-7: (tissue enhanced, 44.4 nTPM)
- PHACTR1: (tissue enhanced, 21.5 nTPM)
- FOXM1: (tissue enhanced, 23.6 nTPM)
- GPR84: (tissue enhanced, 21.5 nTPM)
- NEIL3 (nei like DNA glycosylase 3): (group enriched, 6.3 nTPM)
- TRGJP1 (T cell receptor gamma joining P1): (tissue enriched, 259.1 nTPM)
- PLCB2: (tissue enhanced, 49.6 nTPM)
- CHEK1: (tissue enhanced, 24.9 nTPM)
- CCDC18: (tissue enhanced, 6.0 nTPM)
- CCL5: (tissue enhanced, 114.7 nTPM)
- FERMT3: (tissue enhanced, 95.6 nTPM)
- RNASE3: (tissue enriched, 856.4 nTPM)
- ITGA4: (group enriched, 44.0 nTPM)
- RUMY3: (tissue enhanced, 2.7 nTPM)
- ZDHHC18: (tissue enhanced, 107.7 nTPM)
- ITGAM: (tissue enriched, 172.8 nTPM)
- RAB37: (tissue enhanced, 23.1 nTPM)
- OR4K17: (tissue enhanced, 1.8 nTPM)
- H2BC3: (tissue enhanced, 1.0 nTPM)
- TMEM71: (tissue enhanced, 31.6 nTPM)
- ELF1: (tissue enhanced, 189.8 nTPM)
- PPP1R15B: (tissue enhanced, 110.6 nTPM)
- FBXO5: (group enriched, 41.6 nTPM)
- FGD3: (tissue enhanced, 37.3 nTPM)
- PRIM1: (tissue enhanced, 26.4 nTPM)
- VAV1: (tissue enhanced, 51.1 nTPM)
- NCAPH: (group enriched, 33.3 nTPM)
- ATP2B1: (tissue enhanced, 89.1 nTPM)
- HBA2: (group enriched, 35964.6 nTPM)
- MND1: (tissue enhanced, 12.5 nTPM)
- CD33: (tissue enhanced, 30.6 nTPM)
- GMIP: (tissue enhanced, 48.1 nTPM)
- LILRA2: (tissue enhanced, 14.5 nTPM)
- ITGAL: (tissue enhanced, 34.9 nTPM)
- ABCA13: (tissue enriched, 42.1 nTPM)
- CST7: (tissue enriched, 1033.4 nTPM)
- HCST: (tissue enhanced, 239.0 nTPM)
- SKA1: (tissue enhanced, 11.2 nTPM)
- ARID3B (AT-rich interaction domain 3B): (tissue enhanced, 23.2 nTPM)
- KIF20B: (tissue enhanced, 9.6 nTPM)
- BRCA2: (tissue enhanced, 5.2 nTPM)
- MPO: (tissue enriched, 3249.5 nTPM)
- ESCO2 (establishment of sister chromatid cohesion N-acetyltransferase 2): (tissue enhanced, 5.6 nTPM)
- HLX: (tissue enhanced, 86.3 nTPM)
- IGHD3-10: (group enriched, 1.2 nTPM)
- BATF: (tissue enhanced, 20.5 nTPM)
- WDFY4: (tissue enhanced, 11.0 nTPM)
- TICRR: (tissue enhanced, 3.2 nTPM)
- HBD: (tissue enriched, 2634.4 nTPM)
- PHC3: (tissue enhanced, 48.0 nTPM)
- G0S2: (tissue enhanced, 1271.4 nTPM)
- UTP15: (tissue enhanced, 34.8 nTPM)
- NLRC5: (tissue enhanced, 33.8 nTPM)
- ALYREF: (tissue enhanced, 140.5 nTPM)
- CENPW: (tissue enhanced, 47.7 nTPM)
- EPC1: (tissue enriched, 141.2 nTPM)
- CLEC4D: (tissue enriched, 61.1 nTPM)
- FAM117A: (tissue enhanced, 72.2 nTPM)
- RELT: (tissue enriched, 146.0 nTPM)
- ITPRIP: (tissue enhanced, 192.1 nTPM)
- OTOF: (group enriched, 6.1 nTPM)
- H2BC10: (group enriched, 2.0 nTPM)
- GINS4: (tissue enhanced, 5.4 nTPM)
- FES: (tissue enhanced, 78.7 nTPM)
- ZBTB21: (tissue enhanced, 38.9 nTPM)
- H3C4: (tissue enriched, 11.5 nTPM)
- ATP8B4: (tissue enriched, 73.7 nTPM)
- ASTL: (tissue enhanced, 3.7 nTPM)
- SLC25A21: (tissue enhanced, 5.9 nTPM)
- NME8: (group enriched, 11.6 nTPM)
- TMA7B: (tissue enhanced, 1.1 nTPM)
- NFKBIA: (tissue enhanced, 960.5 nTPM)
- ZC3H12A: (tissue enhanced, 128.7 nTPM)
- TRGV10: (tissue enhanced, 13.2 nTPM)
- TRPM2: (tissue enhanced, 19.0 nTPM)
- HIF1A: (tissue enhanced, 423.5 nTPM)
- TNF: (tissue enhanced, 19.9 nTPM)
- GYPA: (tissue enriched, 147.2 nTPM)
- IVNS1ABP: (tissue enriched, 427.4 nTPM)
- ENSG00000288796: (tissue enriched, 15.4 nTPM)
- MS4A3: (tissue enriched, 397.1 nTPM)
- BCLAF1: (tissue enhanced, 127.3 nTPM)
- IGHD2-8: (group enriched, 1.8 nTPM)
- ZBP1: (tissue enhanced, 26.9 nTPM)
- PROX2: (tissue enhanced, 2.3 nTPM)
- TENT5A: (group enriched, 213.3 nTPM)
- FECH: (tissue enhanced, 36.8 nTPM)
- RBM39: (tissue enhanced, 162.0 nTPM)
- KIF15: (group enriched, 4.9 nTPM)
- EAF2 (ELL associated factor 2): (tissue enhanced, 67.8 nTPM)
- NCF4: (tissue enhanced, 170.3 nTPM)
- AMPD3: (tissue enhanced, 56.8 nTPM)
- SLC4A1: (tissue enriched, 379.7 nTPM)
- PIK3R5: (tissue enhanced, 84.2 nTPM)
- BIRC5: (tissue enhanced, 35.8 nTPM)
- FFAR1: (group enriched, 2.9 nTPM)
- IGHD2-15 (immunoglobulin heavy diversity 2-15): (tissue enhanced, 2.4 nTPM)
- SERPINB10: (tissue enriched, 63.1 nTPM)
- TAL1: (tissue enhanced, 28.0 nTPM)
- OIP5: (tissue enhanced, 9.7 nTPM)
- PTGER2: (tissue enhanced, 36.2 nTPM)
- PTGS2: (tissue enhanced, 110.4 nTPM)
- CDC45: (group enriched, 24.0 nTPM)
- CORO1A: (group enriched, 525.4 nTPM)
- RASSF5: (tissue enhanced, 103.2 nTPM)
- ORC6: (tissue enhanced, 9.7 nTPM)
- KLF1: (tissue enriched, 38.8 nTPM)
- TRBJ2-1: (group enriched, 25.6 nTPM)
- NFAM1 (NFAT activating protein with ITAM motif 1): (tissue enhanced, 29.1 nTPM)
- XK: (tissue enhanced, 13.4 nTPM)
- PIM1: (tissue enhanced, 206.5 nTPM)
- RAB32: (tissue enhanced, 165.1 nTPM)
- AUNIP: (group enriched, 5.9 nTPM)
- MCTP1: (tissue enhanced, 42.8 nTPM)
- LOC128031837: (tissue enhanced, 25.6 nTPM)
- PSTPIP1: (group enriched, 55.1 nTPM)
- CIB3: (tissue enhanced, 1.2 nTPM)
- BUB1: (group enriched, 11.2 nTPM)
- H2AC4: (tissue enhanced, 1.4 nTPM)
- DEFA1: (tissue enriched, 59493.5 nTPM)
- ENSG00000283208: (tissue enhanced, 4.2 nTPM)
- HRH2: (tissue enhanced, 25.7 nTPM)
- DTL: (group enriched, 13.8 nTPM)
- H2AC16: (tissue enriched, 7.1 nTPM)
- ALOX5AP: (group enriched, 460.3 nTPM)
- AREG: (tissue enhanced, 122.6 nTPM)
- GYPE: (tissue enriched, 12.5 nTPM)
- TTK: (group enriched, 23.9 nTPM)
- PATL2: (tissue enhanced, 7.3 nTPM)
- HEMGN: (tissue enriched, 232.9 nTPM)
- CLEC12B: (tissue enhanced, 5.2 nTPM)
- SNCA: (group enriched, 257.8 nTPM)
- PKLR: (tissue enhanced, 18.4 nTPM)
- HYAL3: (tissue enhanced, 34.3 nTPM)
- IQGAP3: (tissue enhanced, 14.7 nTPM)
- BLM: (tissue enhanced, 5.3 nTPM)
- CCNA2: (tissue enhanced, 36.4 nTPM)
- RGL4: (tissue enriched, 149.8 nTPM)
- H2AC11 (H2A clustered histone 11): (tissue enhanced, 12.2 nTPM)
- TSPO2 (translocator protein 2): (tissue enriched, 47.3 nTPM)
- AP5B1: (tissue enhanced, 41.5 nTPM)
- SLC22A15: (tissue enhanced, 29.0 nTPM)
- NFE2: (group enriched, 106.1 nTPM)
- HMMR: (tissue enhanced, 19.4 nTPM)
- TENT5C: (tissue enhanced, 84.0 nTPM)
- H3C8: (tissue enhanced, 2.2 nTPM)
- POLE2: (tissue enhanced, 17.3 nTPM)
- NRROS: (tissue enhanced, 30.8 nTPM)
- CENPE: (tissue enhanced, 9.4 nTPM)
- USP29 (ubiquitin specific peptidase 29): (tissue enhanced, 1.5 nTPM)
- SPC24: (tissue enhanced, 24.3 nTPM)
- PRRT4: (group enriched, 54.5 nTPM)
- ELF4: (tissue enhanced, 50.1 nTPM)
- LYST: (tissue enhanced, 97.8 nTPM)
- ANKRD61: (group enriched, 5.7 nTPM)
- H2AC14: (tissue enriched, 6.9 nTPM)
- KNL1: (group enriched, 4.9 nTPM)
- ALAS2: (tissue enriched, 571.0 nTPM)
- MCL1: (tissue enhanced, 646.6 nTPM)
- CCL4L2: (tissue enhanced, 30.3 nTPM)
- FCER1G: (tissue enhanced, 416.9 nTPM)
- H3C2: (group enriched, 6.0 nTPM)
- AIF1: (tissue enhanced, 221.5 nTPM)
- SLC25A37: (tissue enhanced, 130.4 nTPM)
- RNF125: (tissue enhanced, 17.3 nTPM)
- CWC25: (tissue enhanced, 58.7 nTPM)
- GPR160: (tissue enhanced, 102.0 nTPM)
- SPI1: (group enriched, 316.4 nTPM)
- CHIT1: (tissue enhanced, 47.0 nTPM)
- PDE4B: (tissue enhanced, 71.3 nTPM)
- TRAJ52: (tissue enhanced, 2.4 nTPM)
- H4C3: (tissue enhanced, 4.7 nTPM)
- CEACAM3: (tissue enriched, 41.8 nTPM)
- WAS: (tissue enhanced, 61.5 nTPM)
- AURKB: (tissue enhanced, 41.6 nTPM)
- CSF3R: (tissue enhanced, 183.7 nTPM)
- H3C12: (tissue enhanced, 1.2 nTPM)
- IL31RA: (tissue enhanced, 1.5 nTPM)
- IL2RB: (tissue enhanced, 32.9 nTPM)
- CLEC4A: (tissue enhanced, 20.4 nTPM)
- PLAGL2: (tissue enhanced, 30.4 nTPM)
- SIGLEC14: (group enriched, 22.0 nTPM)
- NUDT1: (tissue enhanced, 73.1 nTPM)
- ATP5MGL: (tissue enhanced, 1.4 nTPM)
- GTPBP1: (tissue enhanced, 100.4 nTPM)
- CDC25C (cell division cycle 25C): (tissue enhanced, 5.4 nTPM)
- NKG7: (group enriched, 568.3 nTPM)
- BRPF1: (tissue enhanced, 22.3 nTPM)
- BCL2A1: (tissue enriched, 583.4 nTPM)
- SHLD3: (tissue enhanced, 16.5 nTPM)
- KLF6: (tissue enhanced, 412.7 nTPM)
- MYO1G: (tissue enhanced, 41.1 nTPM)
- AGTPBP1: (tissue enhanced, 56.8 nTPM)
- RECQL4: (tissue enhanced, 23.6 nTPM)
- PLAUR: (tissue enriched, 650.6 nTPM)
- CNTNAP3C (contactin associated protein family member 3C): (tissue enriched, 10.5 nTPM)
- VSTM1: (tissue enriched, 40.6 nTPM)
- RHCE: (tissue enriched, 45.7 nTPM)
- LPCAT2: (tissue enhanced, 83.4 nTPM)
- H4C12: (tissue enhanced, 20.9 nTPM)
- DEFA3: (tissue enriched, 34745.3 nTPM)
- CDCA2: (group enriched, 6.1 nTPM)
- NCF2: (tissue enhanced, 119.1 nTPM)
- CCNE2 (cyclin E2): (tissue enhanced, 34.9 nTPM)
- TSPAN32: (group enriched, 18.8 nTPM)
- SPTA1: (tissue enriched, 71.4 nTPM)
- DDIAS (DNA damage induced apoptosis suppressor): (tissue enhanced, 7.4 nTPM)
- ZNF281: (tissue enhanced, 31.7 nTPM)
- RNF139: (tissue enhanced, 88.0 nTPM)
- SOX6: (tissue enhanced, 25.3 nTPM)
- TK1 (thymidine kinase 1): (tissue enhanced, 73.4 nTPM)
- VSIR: (tissue enhanced, 76.9 nTPM)
- ZNF800: (tissue enhanced, 70.4 nTPM)
- ADGRE5: (tissue enhanced, 200.1 nTPM)
- CCNK: (tissue enhanced, 96.4 nTPM)
- HK3: (group enriched, 122.3 nTPM)
- CORO7: (tissue enhanced, 65.6 nTPM)
- RASGRP4: (group enriched, 19.6 nTPM)
- LYN: (tissue enhanced, 69.6 nTPM)
- TYROBP: (tissue enhanced, 562.9 nTPM)
- RHOH: (group enriched, 69.7 nTPM)
- C16orf54: (group enriched, 38.9 nTPM)
- DPEP2: (tissue enhanced, 22.0 nTPM)
- ADD2: (tissue enhanced, 62.7 nTPM)
- HACD4 (3-hydroxyacyl-CoA dehydratase 4): (tissue enhanced, 11.3 nTPM)
- GINS2: (tissue enhanced, 13.8 nTPM)
- NLRP12: (tissue enhanced, 5.7 nTPM)
- MFSD2B: (tissue enriched, 11.2 nTPM)
- LAPTM5: (tissue enhanced, 1214.0 nTPM)
- FLT3: (tissue enhanced, 5.0 nTPM)
- NR4A2: (tissue enhanced, 126.4 nTPM)
- PMAIP1: (tissue enhanced, 83.2 nTPM)
- ARHGAP15: (group enriched, 75.1 nTPM)
- CTSW: (tissue enhanced, 109.6 nTPM)
- AZU1 (azurocidin 1): (tissue enriched, 1507.5 nTPM)
- ZC3H12D: (group enriched, 3.4 nTPM)
- RNF166: (tissue enhanced, 86.0 nTPM)
- MELK: (tissue enhanced, 9.6 nTPM)
- GLT1D1: (tissue enhanced, 26.5 nTPM)
- GPR183: (tissue enhanced, 106.3 nTPM)
- FCN1: (group enriched, 150.0 nTPM)
- CDC6: (tissue enhanced, 25.7 nTPM)
- KBTBD8: (tissue enhanced, 13.1 nTPM)
- CD69: (group enriched, 159.6 nTPM)
- IGLL1: (group enriched, 66.3 nTPM)
- BEST1: (tissue enhanced, 24.8 nTPM)
- ITGA2B: (tissue enhanced, 15.7 nTPM)
- SPN: (group enriched, 67.7 nTPM)
- GBP5: (tissue enhanced, 17.1 nTPM)
- MYO1F: (group enriched, 90.7 nTPM)
- RPIA: (tissue enhanced, 84.5 nTPM)
- MGAT4A: (tissue enhanced, 90.5 nTPM)
- USP15: (tissue enhanced, 166.2 nTPM)
- CDC25A: (tissue enhanced, 14.4 nTPM)
- HBM: (tissue enriched, 432.7 nTPM)
- ICOS: (group enriched, 15.6 nTPM)
- EBLN2: (tissue enriched, 14.6 nTPM)
- GNA13: (tissue enhanced, 136.4 nTPM)
- ITGAE: (tissue enhanced, 6.1 nTPM)
- UBE2C: (tissue enhanced, 74.0 nTPM)
- RLIM: (tissue enhanced, 38.9 nTPM)
- IL1B: (tissue enhanced, 190.0 nTPM)
- MYBL2: (group enriched, 86.6 nTPM)
- PRTN3 (proteinase 3): (tissue enriched, 1978.0 nTPM)
- ENSG00000254979: (tissue enhanced, 12.5 nTPM)
- ZNF724: (tissue enhanced, 2.6 nTPM)
- HBZ: (group enriched, 3.7 nTPM)
- FGR: (group enriched, 196.5 nTPM)
- H2BC13 (H2B clustered histone 13): (tissue enriched, 6.6 nTPM)
- HMGB2: (group enriched, 2214.7 nTPM)
- CRACR2A (calcium release activated channel regulator 2A): (tissue enhanced, 16.0 nTPM)
- TRIM10: (tissue enhanced, 7.4 nTPM)
- FAM76B: (tissue enhanced, 37.3 nTPM)
- FANCB: (tissue enhanced, 2.3 nTPM)
- IL10RA: (tissue enhanced, 54.5 nTPM)
- RIN3: (tissue enhanced, 43.7 nTPM)
- SEC14L4: (tissue enhanced, 7.7 nTPM)
- H2BC9: (tissue enhanced, 8.6 nTPM)
- TAGAP: (tissue enhanced, 138.6 nTPM)
- FANCI: (tissue enhanced, 28.0 nTPM)
- H1-3: (tissue enhanced, 19.9 nTPM)
- EME1: (tissue enhanced, 4.1 nTPM)
- ADGRE1: (tissue enhanced, 6.4 nTPM)
- GPR132: (tissue enhanced, 7.5 nTPM)
- LY75-CD302: (tissue enhanced, 2.2 nTPM)
- GMFG: (tissue enhanced, 544.6 nTPM)
- NCF1: (tissue enhanced, 84.4 nTPM)
- IFIT2: (tissue enhanced, 45.8 nTPM)
- NFKBIZ: (tissue enriched, 383.6 nTPM)
- TRGJP2: (tissue enhanced, 61.3 nTPM)
- ZBTB43: (tissue enhanced, 57.4 nTPM)
- DHRS13 (dehydrogenase/reductase 13): (tissue enhanced, 39.4 nTPM)
- ZNF451: (tissue enhanced, 66.3 nTPM)
- ENSG00000259784: (tissue enhanced, 1.8 nTPM)
- APOBEC3B: (tissue enhanced, 26.8 nTPM)
- IFRD1: (tissue enhanced, 54.0 nTPM)
- FOLR3: (group enriched, 90.4 nTPM)
- BLVRB: (tissue enhanced, 588.8 nTPM)
- PADI4: (group enriched, 99.4 nTPM)
- RHD: (tissue enriched, 14.8 nTPM)
- HBQ1: (group enriched, 24.1 nTPM)
- RNF138: (tissue enhanced, 90.6 nTPM)
- CASP8: (tissue enhanced, 44.1 nTPM)
- LIN7A: (tissue enhanced, 26.3 nTPM)
- SLA: (group enriched, 92.1 nTPM)
- SUCO: (tissue enhanced, 78.7 nTPM)
- ENSG00000260861: (tissue enhanced, 2.6 nTPM)
- MPP1: (tissue enhanced, 110.2 nTPM)
- GCH1: (tissue enhanced, 29.6 nTPM)
- PTPN22: (tissue enhanced, 35.9 nTPM)
- H2AC17: (tissue enhanced, 3.0 nTPM)
- EXO1: (tissue enhanced, 16.4 nTPM)
- CDK1: (tissue enhanced, 50.2 nTPM)
- TROAP: (tissue enhanced, 48.3 nTPM)
- GAPT: (group enriched, 10.8 nTPM)
- HAPSTR1: (tissue enhanced, 100.0 nTPM)
- RILPL2 (Rab interacting lysosomal protein like 2): (tissue enhanced, 109.8 nTPM)
- CSGALNACT2: (tissue enriched, 126.5 nTPM)
- FAM221B: (group enriched, 2.7 nTPM)
- HJURP (Holliday junction recognition protein): (tissue enhanced, 44.7 nTPM)
- ANKLE1: (tissue enriched, 23.4 nTPM)
- CEP152: (tissue enhanced, 15.5 nTPM)
- MYB: (group enriched, 33.1 nTPM)
- RAB8B: (tissue enhanced, 76.5 nTPM)
- CD300LB: (tissue enhanced, 7.3 nTPM)
- GFI1B: (tissue enriched, 36.8 nTPM)
- PTPRE: (tissue enhanced, 44.3 nTPM)
- CLEC2B: (tissue enhanced, 106.6 nTPM)
- ARAP2: (tissue enhanced, 37.5 nTPM)
- SIRPB1 (signal regulatory protein beta 1): (tissue enhanced, 49.3 nTPM)
- LCP2: (group enriched, 154.8 nTPM)
- ARHGAP11B: (tissue enhanced, 4.2 nTPM); (tissue enhanced, 4.7 nTPM)
- OSBP2 (oxysterol binding protein 2): (tissue enhanced, 49.6 nTPM)
- NDC80: (tissue enhanced, 29.4 nTPM)
- SLC7A5: (tissue enhanced, 104.4 nTPM)
- PLD4: (tissue enhanced, 12.6 nTPM)
- HBB: (tissue enriched, 125480.9 nTPM)
- MMP25: (group enriched, 31.3 nTPM)
- EPX: (tissue enriched, 31.7 nTPM)
- WDR74: (tissue enhanced, 119.2 nTPM)
- XCL2: (tissue enhanced, 13.3 nTPM)
- H2AC18: (tissue enhanced, 82.0 nTPM)
- GP9: (tissue enhanced, 4.8 nTPM)
- OR2AT4: (tissue enhanced, 1.3 nTPM)
- BNIP2: (tissue enhanced, 122.0 nTPM)
- SNX18: (tissue enhanced, 64.2 nTPM)
- INCENP: (tissue enhanced, 19.8 nTPM)
- RFWD3: (tissue enhanced, 44.9 nTPM)
- TEDC2: (tissue enhanced, 3.8 nTPM)
- LHFPL5: (tissue enhanced, 17.2 nTPM)
- ERCC6L: (tissue enhanced, 3.0 nTPM)
- IFIT1B: (tissue enriched, 24.2 nTPM)
- HIPK1: (tissue enhanced, 134.1 nTPM)
- H3C7: (tissue enhanced, 1.5 nTPM)
- NEK2: (group enriched, 16.7 nTPM)
- LIMD2: (tissue enhanced, 105.8 nTPM)
- GYPC: (tissue enhanced, 415.6 nTPM)
- PTGER4: (tissue enhanced, 81.0 nTPM)
- CD48: (group enriched, 140.1 nTPM)
- CD300H: (tissue enhanced, 3.4 nTPM)
- BACH1: (tissue enhanced, 84.3 nTPM)
- ARGFX: (tissue enhanced, 1.0 nTPM)
- CREBRF: (tissue enhanced, 64.3 nTPM)
- CMPK2: (tissue enhanced, 6.1 nTPM)
- GZMH (granzyme H): (tissue enhanced, 31.9 nTPM)
- CTSS: (tissue enhanced, 122.0 nTPM)
- CEBPE: (tissue enriched, 43.6 nTPM)
- TRGC2: (tissue enhanced, 26.1 nTPM)
- CHRFAM7A: (tissue enhanced, 4.1 nTPM)
- EAF1: (tissue enhanced, 53.9 nTPM)
- TRIM58 (tripartite motif containing 58): (group enriched, 30.3 nTPM)
- GEN1: (tissue enhanced, 14.3 nTPM)
- GNLY: (tissue enhanced, 271.5 nTPM)
- ARHGAP30: (tissue enhanced, 54.4 nTPM)
- CD37: (tissue enhanced, 146.8 nTPM)
- FCGR3B (Fc gamma receptor IIIb): (tissue enhanced, 31.0 nTPM)
- GP1BA: (tissue enhanced, 4.6 nTPM)
- SKA3: (tissue enhanced, 4.5 nTPM)
- BACH2 (BACH transcriptional regulator 2): (group enriched, 6.9 nTPM)
- CD83: (tissue enhanced, 197.9 nTPM)
- PPBP: (group enriched, 78.8 nTPM)
- MXD1: (tissue enhanced, 163.8 nTPM)
- RAD51AP1: (tissue enhanced, 15.9 nTPM)
- NFKBID: (tissue enhanced, 19.4 nTPM)
- NT5DC4: (tissue enhanced, 1.1 nTPM)
- ABCB10: (tissue enhanced, 56.7 nTPM)
- POLQ: (tissue enhanced, 5.6 nTPM)
- SHCBP1: (tissue enhanced, 16.4 nTPM)
- H3C14: (tissue enhanced, 1.4 nTPM)
- FHIP2A: (tissue enhanced, 50.3 nTPM)
- RAB19 (RAB19, member RAS oncogene family): (tissue enhanced, 3.5 nTPM)
- DDX60L: (tissue enhanced, 48.4 nTPM)
- SELL (selectin L): (group enriched, 142.1 nTPM)
- GPR18: (group enriched, 9.1 nTPM)
- KIF20A: (tissue enhanced, 13.3 nTPM)
- FPR1: (tissue enhanced, 179.3 nTPM)
- MATK: (tissue enhanced, 19.3 nTPM)
- CEP170: (group enriched, 49.6 nTPM)
- SERPINB1: (tissue enhanced, 440.9 nTPM)
- AFF2: (tissue enhanced, 11.3 nTPM)
- PRF1 (perforin 1): (group enriched, 26.9 nTPM)
- IFI44: (tissue enhanced, 95.3 nTPM)
- P2RY13: (tissue enhanced, 23.7 nTPM)
- CHST11: (tissue enhanced, 36.7 nTPM)
- ATG16L2: (tissue enhanced, 129.3 nTPM)
- S100A12: (tissue enriched, 3294.1 nTPM)
- CLC: (tissue enriched, 426.7 nTPM)
- PSTPIP2 (proline-serine-threonine phosphatase interacting protein 2): (group enriched, 68.4 nTPM)
- OR6K3: (tissue enriched, 1.2 nTPM)

Gene class: Elevated expression in bone marrow (tissue)
